# GDNF

Organism: Homo sapiens
Source: miEAA, miRTarBase mature

microRNAs (54):
- hsa-miR-128-3p
- hsa-miR-3124-3p
- hsa-miR-7-5p
- hsa-miR-409-3p
- hsa-miR-548e-5p
- hsa-miR-450b-5p
- hsa-miR-3680-3p
- hsa-miR-129-5p
- hsa-miR-3129-3p
- hsa-miR-548f-5p
- hsa-miR-548an
- hsa-miR-507
- hsa-miR-1468-3p
- hsa-miR-4789-3p
- hsa-miR-3941
- hsa-miR-4282
- hsa-miR-4307
- hsa-miR-8066
- hsa-miR-8485
- hsa-miR-548aw
- hsa-miR-4499
- hsa-miR-140-3p
- hsa-miR-19a-3p
- hsa-miR-410-3p
- hsa-miR-5583-5p
- hsa-miR-448
- hsa-miR-148b-3p
- hsa-miR-96-5p
- hsa-miR-302b-5p
- hsa-miR-548aj-5p
- hsa-miR-548x-5p
- hsa-miR-548g-5p
- hsa-miR-2116-5p
- hsa-miR-603
- hsa-miR-362-3p
- hsa-miR-9-5p
- hsa-miR-33a-3p
- hsa-miR-466
- hsa-miR-22-5p
- hsa-miR-19b-3p
- hsa-miR-4724-5p
- hsa-miR-4304
- hsa-miR-499b-5p
- hsa-miR-5011-5p
- hsa-miR-190a-3p
- hsa-miR-302d-5p
- hsa-miR-153-3p
- hsa-miR-4255
- hsa-miR-329-3p
- hsa-miR-4672
- hsa-miR-1912-3p
- hsa-miR-133a-5p
- hsa-miR-557
- hsa-miR-1295b-5p
